Organism: Homo sapiens
Source: ChEA3 tissue library, hematopoietic
Content: genes co-expressed with the factor in samples of this tissue

Co-expressed genes (300):
PBX2 PIEZO1 UNC13D ATXN2L PRRC2A ARHGEF2 LDB1 WDTC1 ZNF768 MBOAT7 USP20 PKN1 SYNGAP1 MTA1 BAG6 KDM5C DNM2 TSC22D4 GANAB TRAF7 ESYT1 SPN EEF2 DCAF15 HNRNPUL1
MAZ PPP6R1 DGKZ NELFB ACTN4 AKT1 NEURL4 DDX39B FBXL19 LSM14B EIF4H ZNF598 ANAPC2 SRRM2 ZBTB12 ICAM5 TNRC18 PRR12 KHSRP CAPN1 RPL23AP42 TMEM164 YBX1 INPPL1 HNRNPUL2-BSCL2
FURIN SLC4A2 HNRNPL SENP3 RP11-1212A22.1 CNOT3 SEPTIN5 ACIN1 SF1 MPZ U2AF2 TLN1 CBFA2T3 GRIK5 RALY MARK2 RPS2 RPL22 PI4KA NBEAL2 HIRA PLXND1 CPSF1 ATP1A1 ZDHHC8
SUN2 PNPLA2 DGCR2 SF3A1 PTBP1 GNB2 UBTF ZNF865 GNB1 RAVER1 NUCB1 CICP14 NOP9 SND1 RPL7A TRIM28 RP11-958N24.1 MGAT4B GRK6 ELK1 ARHGDIA TPT1 KCNAB2 PKD1P1 RAI1
SF3A2 HNRNPK RPS2P5 KMT2D NRROS USP19 NOTCH1 DDX17 CERS2 RPL6 INO80E ATXN7L3 TGFB1 STK40 HDGF CAPN15 ILF3 TELO2 CIC HMGA1 PPAN-P2RY11 RASAL3 RPS24 ISY1-RAB43 NDOR1
MTA2 TYK2 POM121 RPL26 MSN STAT5A SCYL1 MIB2 RPS8 EIF4G1 ZNF777 GRK2 RAB40C CHPF2 CSNK1G2 TTLL12 APH1A GTF2H4 ABHD16B SH3BP5L CLCN7 CALM3 KLF16 SCAF1 WAS
FBRS PPP1R12C ARHGEF1 WASH5P HNRNPUL2 VARS1 HDAC10 REXO1 CPSF7 DOCK2 SMIM17 RP3-431A14.4 POLR2A MLLT6 TMC6 EGFL7 NUP210 RIN3 MAPK8IP3 TLE5 BTBD2 ESRRA CHTF8 CCDC106 PCSK4
RPL10A OS9 STMN3 ZNF316 SREBF2 BLTP2 ADD1 HK1 PACSIN2 AC005943.2 SDF4 MYO9B GLUL SNRNP70 PTPN23 KCNK5 SART1 CTC-281F24.5 KSR1 SLC6A6 DAZAP1 TMEM259 MYRF NUTM2D RPS4X
MYH9 FAM78A NOP53 NACC1 THRA LENG8 RAB35 LRP5 PRPF19 PIM1 GSK3A EMD LASP1 LRCH4 GSE1 TBC1D9B PPM1F PSMD3 RPL11 DYNLL2 PNPLA6 DVL1 PARP10 FLNA TMUB1
USP5 G6PD PPP3R1 SCRIB SH3BP1 ATG16L2 ERF PCYT2 PGAP6 RP11-343C2.11 RNF130 UBALD1 PACS1 ACADVL IKBKGP1 CARM1 GNAI2 PPP1R9B IMPDH1 RP11-488L18.4 DLG4 INTS1 HSF1 ESYT2 FOXO4
CPXM1 CIZ1 NUMA1 RP4-816N1.8 INPP5D PCBP1 AP1B1 PCNX3 RGL2 TAF15 YWHAG CTDSP2 LARP1 VASP KHDRBS1 CLASRP STAT6 FERMT3 RASGRP2 CCAR2 RPS12 RPS17 ZNF512B CABIN1 UBA1
ZBTB7B RBM42 ATP2A2 PREX1 FAM117A CUL7 PRKCSH EHBP1L1 CEP131 PLCB2 PKD1P5 NFKBIL1 ATP2A3 ATN1 SBNO2 LYL1 VAT1 CMIP OPLAH MOGS EIF4A1 ZYX SCAP RPL37 ARHGAP4

Transcription factor: STAT5B (signal transducer and activator of transcription 5B)
